Transcription factor: ZFP3 (ZFP3 zinc finger protein)
Species: Homo sapiens
Database: TFLink, small- and large-scale evidence

Targets (304):
TLE5, RFC4, SORT1, CGB3, KIF1B, GADD45A, SLC35E2A, ZDHHC21, TBXA2R, GLS2, PARVG, OXSM, TCF3, GRIN3B, BZW2, GTF2F2, NLE1, PCDH9, BEST1, DHRS3, GDI2, ANKMY1, KDM8, CUX1, PDE4C,
ZDHHC12, GTPBP3, L3MBTL1, RND1, CNGA4, RHOU, MSH5, KIAA0930, FAAP24, TCF7L2, SRFBP1, LRRK2, CEP95, TMEM44, MAP1S, TGFBR2, HAUS3, ABHD13, FLII, AIF1L, EHD1, NOL6, CNGB1, MAPK8IP3, ABCA7,
UCP2, CRISPLD2, LAPTM5, CAD, PTPN2, HEATR3, CNPY4, TLE6, ATP5PD, PFAS, PDZD2, ZNF790, CCNY, TTC19, WDR19, VAC14, VANGL1, ZKSCAN2, LIG4, ASH1L, FAM199X, BRWD3, PIK3R1, PREB, SNTA1,
SERPINF1, NPLOC4, SRPK1, MGAT2, C19orf25, SLC25A37, ZBTB7C, CCDC97, DUS3L, TTC39A, RPL22, RHEX, POU2F2, LNP1, MIEF1, CPN2, STAT6, SDR39U1, SH3BP2, SPRED2, MED21, POLN, PHLDA2, MKRN2OS, LRRC25,
CWC25, LONP2, TENT4B, SERPINB1, IL17RC, ARCN1, ANXA6, OCEL1, AKT1S1, DOC2A, LZTS2, ECE1, SRRM5, DESI2, HHIPL1, COL13A1, BRF1, KCNQ2, TTC1, CHST12, ZNF345, TMEM54, ZBTB16, TICAM2, GOLGA5,
CCNT1, FBN3, RBMS2, VPS37D, DRC9, STOML3, FRS2, WARS1, SIAH1, ISL2, PAXBP1, FAM216A, CNN2, NHSL1, SLAMF8, TBX3, MACROD1, TPM4, PISD, ZFP90, UBA2, TIMM44, MRPS10, CYTH4, PIK3R2,
ST6GALNAC3, FUT5, NDUFV3, MYOZ3, RBCK1, HOXC9, SLC35E1, CCL22, SLC4A2, MTFMT, MRPL39, BSN, TMED7, NUP155, BCL7B, ARPC5L, CELF4, CACNA2D4, POLR1G, SMAD3, SLC67A1, RDH13, RNF32, FUT6, EPHB3,
R3HDM4, CLMB, MAST3, AKT1, SNAP23, MTO1, TAF6, CD55, ARNT, ANKRD13D, NRXN3, CAPS2, FSD1, HIC1, ADH5, ATP5MC3, ALG8, ZSCAN25, OCLN, ANKRA2, G3BP2, TBC1D17, LLGL1, CLDN16, RCOR1,
TSPAN10, NDUFV2, DDX5, CMIP, MEOX1, CYP3A5, DEGS2, SUSD3, PTPRS, DPF1, ZC3H14, C3, ZSWIM7, KLHDC9, MAU2, ACTG1, GTF2F1, MRPS31, EML2, IRGQ, PSD, ISYNA1, CYB5R3, NCKAP1L, FES,
KCNK1, ENC1, UTP14A, SLC6A12, NAT14, CIRBP, ZNF296, ADSL, CASTOR3P, CNNM1, TTI2, BBX, ZNF404, ESCO1, CEP89, RMND5B, MARK1, PAPLN, WDR31, CLDND1, KICS2, FCHO1, ANKRD24, ZNF576, WDR25,
DLEU1, POLR2G, RB1, AGAP3, TUBB3, COLEC11, CAND1, DHRS13, PRDM6, LMLN, TRIM15, TES, NIBAN3, FBXL15, STAMBPL1, TLL2, ASXL3, FAM43A, ZNF536, TYSND1, SAMD14, LIN52, KEAP1, SIK2, GDF15,
ARHGAP45, LRP8, GPN3, PRRT2, CREB5, ZSCAN30, SCAND3, TBX1, TSHZ2, IRX3, TPD52L2, OTX1, NGLY1, ADAR, IL4R, SHOX2, RICTOR, PNKP, PRKAR1B, TXN2, ZNF362, ARIH1, CEMIP2, TMCC2, PBX1,
TFAP2A, GAB1, PPP1R13L, TARBP2
